# increased centromere clustering at nuclear periphery during mitosis

Organism: Schizosaccharomyces pombe
Source: PomBase single-locus phenotype annotations

A cell phenotype observed in the vegetative growth phase of the life cycle in which the localization of centromeres and associated kinetochores into a cluster at the nuclear periphery is increased during mitosis. Normally, centromere-kinetochore complexes cluster near the old spindle pole body during interphase of the mitotic cell cycle, but are not as tightly clustered during mitosis.

Genes whose perturbation gives this phenotype (1):
- cut14 (condensin complex SMC subunit Smc2): cut14-AID (fusion_or_chimera, Knockdown, Other) PMID:28825727

Identifier: FYPO:0006248
Synonyms: increased centromere clustering at nuclear periphery during mitosis during vegetative growth; increased inter-centromere connection during mitosis; increased mitotic centromere clustering at nuclear periphery during mitosis
Parent terms: is a abnormal centromere clustering at nuclear periphery during vegetative growth
